Organism: Homo sapiens
Source: Alliance of Genome Resources disease annotations
Evidence codes: IAGP association of genotype and phenotype

Associated genes (1):
- PIDD1 (p53-induced death domain protein 1): implicated, IAGP

Disease: autosomal recessive intellectual developmental disorder 75
An autosomal recessive intellectual developmental disorder that is characterized by global developmental delay apparent from infancy or early childhood and moderate to profoundly impaired intellectual development and that has material basis in homozygous mutation in the PIDD1 gene on chromosome 11p15.
Identifier: DOID:0081234
Synonyms: Intellectual Developmental Disorder, Autosomal Recessive 75, with Neuropsychiatric Features and Variant Lissencephaly; MRT75; PIDD1-ASSOCIATED NEURODEVELOPMENTAL DISORDER; PIDD1-related condition; PIDD1-related disorder
Parent terms: is a lissencephaly; is a autosomal recessive intellectual developmental disorder
